Mitochondrial aminoacyl-trna synthetases (AARS-M)
Drosophila melanogaster, FlyBase gene groups

Identifier: FBgg0000391
Parent terms: subgroup of Aminoacyl-trna synthetases (AARS)

Members (16):
AlaRS-m, ArgRS-m, AsnRS-m, AspRS-m, CysRS-m, GluRS-m, IleRS-m, LeuRS-m, MetRS-m, PheRS-m, ProRS-m, SerRS-m, Slimp, TrpRS-m, TyrRS-m, ValRS-m
